Structure: type 1 lobula plate-lobula neuron
Species: Drosophila melanogaster
Database: Alliance of Genome Resources curated wild-type expression
Description: Adult neuron that branches at the ventral side of the lobula, with one branch innervating the lobula and continuing to the lobula plate and one branch projecting to the central brain. Neurons of this class are characterized by a loose arrangement of branchlets that meander through lobula plate strata 2-5 (layers 2-4). In the lobula, it gives rise to stratified fields that nearly reach the lobula inner surface.
Identifier: FBbt:00047871
Synonyms: LPL01; type 1 LPL
Parent terms: is a lobula plate-lobula columnar neuron LPLC

Genes expressed here (1):
- Tlk (Tousled-like kinase): (adult stage, in situ reporter)
